Organism: Mus musculus
Source: Gene Ontology annotations
Aspect: biological process
Evidence codes: IEP expression pattern; IGI genetic interaction; IMP mutant phenotype; ISO sequence orthology

Genes annotated directly (14):
- Lrp6 (low density lipoprotein receptor-related protein 6): acts upstream of or within, IMP (results in development of thalamus) PMID:15342729
- Ncam1 (neural cell adhesion molecule 1): involved in, ISO
- Uqcrq (ubiquinol-cytochrome c reductase, complex III subunit VII): involved in, IEP PMID:16901643
- Atp1a3 (ATPase, Na+/K+ transporting, alpha 3 polypeptide): acts upstream of or within, IMP PMID:23527305
- Tal2 (T cell acute lymphocytic leukemia 2): acts upstream of or within, IMP (results in development of thalamus) PMID:11071772
- Ncor1 (nuclear receptor co-repressor 1): acts upstream of or within, IMP (results in development of thalamus) PMID:11030619
- Foxb1 (forkhead box B1): involved in, IEP PMID:11170346
- Gbx2 (gastrulation brain homeobox 2): acts upstream of or within, IMP (results in development of diencephalon) PMID:19279136
- Shh (sonic hedgehog signaling molecule): acts upstream of or within, IGI with Smo (results in development of tail central nervous system) PMID:19357274; IMP (results in development of tail central nervous system) PMID:19357274; IMP (results in development of thalamus) PMID:19357274
- Smo (smoothened, frizzled class receptor): acts upstream of or within, IMP (results in development of tail central nervous system) PMID:19357274
- Olig2 (oligodendrocyte transcription factor 2): acts upstream of or within, IMP (results in development of thalamus) PMID:19357274
- D130043K22Rik (RIKEN cDNA D130043K22 gene): acts upstream of or within, IMP PMID:35419947
- Ptchd1 (patched domain containing 1): involved in, IMP PMID:27007844
- Ogdh (oxoglutarate (alpha-ketoglutarate) dehydrogenase (lipoamide)): involved in, IEP PMID:16901643

Further genes annotated to more specific terms (1):
- Chrnb2 (cholinergic receptor nicotinic beta 2 subunit)

GO term: thalamus development
The process in which the thalamus changes over time, from its initial formation to its mature state.
Identifier: GO:0021794
Parent terms: is a animal gross anatomical part developmental process; part of diencephalon development
Child terms with annotated genes: lateral geniculate nucleus development (1)
